Organism: Bos taurus
Source: Gene Ontology annotations
Aspect: biological process
Evidence codes: IBA biological aspect of ancestor; IEA electronic annotation

Genes annotated directly: involved in, IEA (4):
- CHRD (chordin)
- JPH3 (junctophilin 3)
- NOG (noggin)
- NSMF (NMDA receptor synaptonuclear signaling and neuronal migration factor)

Genes annotated directly: involved in, IBA (6):
NCDN CAMK2D CAMK2B SYP VGF ARC

Further genes annotated to more specific terms (10):
FXR2 CLN3 SLC4A10 SLC8A2 FXR1 SHISA9 SYNPO SHISA8 RAB5A NETO1

GO term: regulation of neuronal synaptic plasticity
A process that modulates neuronal synaptic plasticity, the ability of neuronal synapses to change as circumstances require. They may alter function, such as increasing or decreasing their sensitivity, or they may increase or decrease in actual numbers.
Identifier: GO:0048168
Parent terms: is a regulation of synaptic plasticity
Child terms with annotated genes: regulation of long-term neuronal synaptic plasticity (6); regulation of short-term neuronal synaptic plasticity (6)
